Basaloid follicular hamartoma
Homo sapiens, Enrichr library Rare Diseases AutoRIF Gene Lists

Set type: genes associated with a disease
Resource: https://amp.pharm.mssm.edu/geneshot/

Genes (22):
CD34, CKAP4, CYLD, DKK1, EBP, ERBB2, GLI2, GLI3, KRT1, KRT17, KRT20, KRT5, KRT7, MKI67, PALM, PCNA, PHLDA1, POLK, PORCN, PTCH1, SMO, TG
